Organism: Homo sapiens
Source: TISSUES (Jensen lab), knowledge channel; confidence from 1 to 5
Aspect: BrendaTissueOBO

Genes annotated directly: confidence 4, UniProtKB-RC (152):
ACOT11, ADCY6, ADPRS, ADRB2, AKAP13, AKAP5, AMY1A, AMY1B, AMY1C, ARHGEF12, ARRB2, ATG13, BMP2K, BPIFA2, C16orf89, CACNA2D2, CALCOCO1, CAPS, CASR, CC2D2A, CCDC6, CDK13, COMMD5, CST2, CST4,
CTSC, DEPTOR, DHDDS, DTX2, DUOX1, DUOX2, DUOXA1, DUOXA2, DUS3L, EDEM2, EIF4E2, ELMO3, ELP3, FDCSP, FLNB, FOSB, GDPD5, GFRA4, GHDC, GJB6, GOLGA5, GPR82, HHIPL2, HSD17B12, HTN3,
ITPKC, IYD, KAT7, KCNJ16, KDM8, KIDINS220, KIF9, KLHL12, KLHL27, LACRT, LARP1B, LHCGR, LMOD1, MARK4, MICAL2, MRAP, MS4A7, MTHFD2, MTHFSD, MUC1, MUM1, MYADM, MYH14, MYOF, NAA40,
NELFCD, NKX2-1, NOSTRIN, NUDT14, OXGR1, PARP10, PDE8B, PELI3, PKIG, PKMYT1, PNPO, PPP1R8, PRH1, PRH2, PRKRIP1, PRMT5, PRUNE1, PRXL2B, PYCR3, PYROXD2, RANBP17, RETSAT, RNF14, RNF20, RNF213,
RPS6KA1, RUSF1, S100A13, SAA1, SAA2, SASH1, SCGB1D1, SCGB2A1, SCN9A, SIGMAR1, SLC25A10, SLC25A16, SLC26A4, SLC35B2, SLC39A1, SLC5A5, SLC6A6, SNX11, SNX15, SPACA9, ST6GALNAC6, STATH, STOML1, SYDE2, SYNE3,
SYS1, TG, TKFC, TMEM234, TMEM43, TMT1A, TMX2, TPO, TRIM24, TRIM33, TRIM34, TRIM56, TSHR, TTLL3, UBE2Z, VPS29, XPO6, XRCC5, ZCCHC24, ZGPAT, ZMAT4, ZNF385A, ZNF407, ZNF525, ZNF619,
ZNF665, ZNF750

Term: thyroid gland
A two-lobed endocrine gland found in all vertebrates, located in front of and on either side of the trachea in humans, and producing various hormones, such as triiodothyronine and calcitonin.
Identifier: BTO:0001379
Parent terms: is a endocrine gland; part of throat
Child terms with annotated genes: parathyroid gland (8); thyroid epithelial cell (1)
